Cortisol Signaling in Arterial Hypertension
Homo sapiens, Enrichr library Elsevier Pathway Collection

Set type: genes taking part in a curated pathway
Resource: http://www.transgene.ru/disease-pathways/

Genes (18):
- AQP2 (aquaporin 2)
- ATP1A1 (ATPase Na+/K+ transporting subunit alpha 1)
- ATP1B1 (ATPase Na+/K+ transporting subunit beta 1)
- CREB1 (cAMP responsive element binding protein 1)
- CREBBP (CREB binding lysine acetyltransferase)
- CTTN (cortactin)
- EP300 (EP300 lysine acetyltransferase)
- FLNA (filamin A)
- FURIN (furin, paired basic amino acid cleaving enzyme)
- NCOA1 (nuclear receptor coactivator 1)
- NCOA2 (nuclear receptor coactivator 2)
- NCOA3 (nuclear receptor coactivator 3)
- NR3C2 (nuclear receptor subfamily 3 group C member 2)
- SCNN1A (sodium channel epithelial 1 subunit alpha)
- SCNN1B (sodium channel epithelial 1 subunit beta)
- SCNN1G (sodium channel epithelial 1 subunit gamma)
- SGK1 (serum/glucocorticoid regulated kinase 1)
- SP1 (Sp1 transcription factor)
